Organism: Homo sapiens
Source: DisGeNET, curated associations
Class: Neoplastic Process

Associated genes (15):
- ATM (ATM serine/threonine kinase): score 0.30; CGI; 0 papers
- ERBB3 (erb-b2 receptor tyrosine kinase 3): score 0.30; CGI; 0 papers
- ERCC2 (ERCC excision repair 2, TFIIH core complex helicase subunit): score 0.30; CGI; 0 papers
- FANCC (FA complementation group C): score 0.30; CGI; 0 papers
- FGFR3 (fibroblast growth factor receptor 3): score 0.30; CGI; 0 papers
- MTOR (mechanistic target of rapamycin kinase): score 0.30; CGI; 0 papers
- HRAS (HRas proto-oncogene, GTPase): score 0.30; CGI; 0 papers
- MDM4 (MDM4 regulator of p53): score 0.30; CGI; 0 papers
- NOTCH1 (notch receptor 1): score 0.30; CGI; 0 papers
- NOTCH2 (notch receptor 2): score 0.30; CGI; 0 papers
- RB1 (RB transcriptional corepressor 1): score 0.30; CGI; 0 papers
- TSC1 (TSC complex subunit 1): score 0.30; CGI; 0 papers
- KDM6A (lysine demethylase 6A): score 0.30; CGI; 0 papers
- STAG2 (STAG2 cohesin complex component): score 0.30; CGI; 0 papers
- TBL1XR1 (TBL1X/Y related 1): score 0.30; CGI; 0 papers

Disease: Carcinoma in situ of bladder
UMLS: C0154091
